# PMC7509150 F5

Organism: Homo sapiens
Source: Enrichr library PFOCR Pathways 2023
Set type: genes read from a pathway figure of a published paper
Resource: https://pfocr.wikipathways.org/

Genes (37):
- BLNK (B cell linker)
- MLKL (mixed lineage kinase domain like pseudokinase)
- ALPI (alkaline phosphatase, intestinal)
- TRAF6 (TNF receptor associated factor 6)
- JUN (Jun proto-oncogene, AP-1 transcription factor subunit)
- NOD2 (nucleotide binding oligomerization domain containing 2)
- BCR (BCR activator of RhoGEF and GTPase)
- LYN (LYN proto-oncogene, Src family tyrosine kinase)
- LTA (lymphotoxin alpha)
- LBP (lipopolysaccharide binding protein)
- LPA (lipoprotein(a))
- AKP3
- CD40 (CD40 molecule)
- TRAF3 (TNF receptor associated factor 3)
- SI (sucrase-isomaltase)
- XIAP (X-linked inhibitor of apoptosis)
- MMP3 (matrix metallopeptidase 3)
- CXCL1 (C-X-C motif chemokine ligand 1)
- MAK (male germ cell associated kinase)
- C2 (complement C2)
- LTB (lymphotoxin beta)
- FADD (Fas associated via death domain)
- CD14 (CD14 molecule)
- TRAF2 (TNF receptor associated factor 2)
- NPB (neuropeptide B)
- PDGFB (platelet derived growth factor subunit B)
- TNF (tumor necrosis factor)
- SELE (selectin E)
- ATM (ATM serine/threonine kinase)
- LAT (linker for activation of T cells)
- ALPL (alkaline phosphatase, biomineralization associated)
- TRADD (TNFRSF1A associated via death domain)
- TRD (T cell receptor delta locus)
- LIF (LIF interleukin 6 family cytokine)
- TIRAP (TIR domain containing adaptor protein)
- FOS (Fos proto-oncogene, AP-1 transcription factor subunit)
- NLK (nemo like kinase)

Study: PMC7509150
